oxoglutarate dehydrogenase (succinyl-transferring) activity
Candida parapsilosis CDC317, Gene Ontology annotations

Catalysis of the reaction: N(6)-[(R)-lipoyl]-L-lysyl-[dihydrolipoyllysine-residue succinyltransferase] + 2-oxoglutarate + H+ = N(6)-[(R)-S(8)-succinyldihydrolipoyl]-L-lysyl-[dihydrolipoyllysine-residue succinyltransferase] + CO2.

Identifier: GO:0004591
Synonyms: oxoglutarate dehydrogenase (lipoamide) activity
Parent terms: is a oxidoreductase activity, acting on the aldehyde or oxo group of donors, disulfide as acceptor
Aspect: molecular function
Evidence codes: IEA electronic annotation

Genes annotated directly (1):
- KGD1 (alpha-ketoglutarate dehydrogenase): enables, IEA
